PKDCC
Homo sapiens, miEAA, miRTarBase mature

microRNAs (2):
- hsa-miR-25-3p
- hsa-miR-92a-3p
